Organism: Homo sapiens
Source: Harmonizome dataset HPO Gene-Disease Associations
Set type: phenotype
Association: gene-phenotype associations by mapping disease genes to disease phenotypes
Measurement: association by data aggregation

Genes (77):
ERCC4, TBP, ATP13A2, TIMM8A, CHCHD10, C9orf72, LRRK2, ATXN3, ATN1, MATR3, CLN6, SNCA, TREX1, CTSF, GM2A, VCP, NOTCH3, ATXN10, CLN3, CUBN, MAPT, TREM2, ABCD1, EPM2A, NPC1,
DNAJC5, IRF6, JPH3, ITM2B, CYP27A1, CSF1R, GBA1, GBA2, HTT, SPG21, PSEN1, TWNK, SNCB, GRN, FMR1, TTR, NPC2, AMN, PANK2, HEXA, PDGFB, NHLRC1, PSEN2, FTL, WDR45,
PRNP, NDP, ATXN2, PINK1, TYROBP, CP, ASAH1, POLG, ERCC8, VPS13A, PDGFRB, C19orf12, UBQLN2, RNF216, SPAST, PPP2R2B, SERPINI1, CHMP2B, DNMT1, MMACHC, APP, ATP7B, CST3, ROGDI, APOE,
AARS2, HTRA1

Gene set: dementia
An acquired organic mental disorder with loss of intellectual abilities of sufficient severity to interfere with social or occupational functioning. The dysfunction is multifaceted and involves memory, behavior, personality, judgment, attention, spatial relations, language, abstract thought, and other executive functions. The intellectual decline is usually progressive, and initially spares the level of consciousness. (Experimental Factor Ontology, EFO_0003862)
Link: http://compbio.charite.de/hpoweb/showterm?id=HP:0000726
